# scabies

Organism: Homo sapiens
Source: Alliance of Genome Resources disease annotations
Evidence codes: IEP expression pattern

A mite infestation that is a contagious ectoparasite skin infection caused by human itch mite Sarcoptes scabiei type hominis, which burrows into the upper layer of the skin but never below the stratum corneum causing severe itching and a rash found on the hands, folds of the wrist, elbow or knee, penis, breast, and shoulder blades.

Associated genes (1):
- CAT (catalase): marker, IEP PMID:17884035

Identifier: DOID:8295
Synonyms: infestation by Sarcoptes scabiei; infestation by Sarcoptes scabiei var hominis; sarcoptic itch; Sarcoptic Mange
Parent terms: is a mite infestation; is a Parasitic Skin Diseases
